Delayed pubic bone ossification
Homo sapiens, Human Phenotype Ontology gene annotations

Delayed maturation and calcification of the pubic bone.

Identifier: HP:0008788
Synonyms: Absent pubic ossification in infancy
Parent terms: is a Abnormal ossification of the pubic bone

Genes with this phenotype in their diseases (8):
- CBFB (core-binding factor subunit beta): cleidocranial dysplasia 2 (OMIM:620099, 2/6)
- COL2A1 (collagen type II alpha 1 chain): spondyloepiphyseal dysplasia congenita (OMIM:183900); Achondrogenesis type 2 (ORPHA:93296, frequent); spondyloepimetaphyseal dysplasia, Strudwick type (OMIM:184250); 1 more
- DMRT2 (doublesex and mab-3 related transcription factor 2): spondylocostal dysostosis 7 (OMIM:621523, 1/1)
- GJB2 (gap junction protein beta 2): KID syndrome (ORPHA:477, very rare)
- GJB6 (gap junction protein beta 6): KID syndrome (ORPHA:477, very rare)
- NKX3-2 (NK3 homeobox 2): spondylo-megaepiphyseal-metaphyseal dysplasia (OMIM:613330, 3/3)
- RUNX2 (RUNX family transcription factor 2): cleidocranial dysplasia 1 (OMIM:119600)
- SIK3 (SIK family kinase 3): spondyloepimetaphyseal dysplasia, Krakow type (OMIM:618162, 2/2)
